thiosulfate-thiol sulfurtransferase activity
Xenopus tropicalis, Gene Ontology annotations

Catalysis of the reaction: thiosulfate + 2 glutathione = glutathione disulfide + hydrogen sulfide + sulfite + 2 H+.

Identifier: GO:0050337
Synonyms: thiosulphate-thiol sulphurtransferase activity
Parent terms: is a sulfurtransferase activity
Aspect: molecular function
Evidence codes: IEA electronic annotation

Genes annotated directly (1):
- tstd1 (thiosulfate sulfurtransferase (rhodanese)-like domain containing 1): enables, IEA
